Pathway: codeine and morphine pharmacokinetics pathway
Species: Homo sapiens
Database: Rat Genome Database Pathway Ontology annotations
Description: The pathway of processing - absorption, distribution, metabolism or elimination - of codeine and morphine, a class of drug opiates used as pain relievers. Genetic variations can result in changes in the availability of the drug.
Identifier: PW:0001245
Parent terms: is a codeine and morphine drug pathway
Evidence codes: EXP inferred from experiment

Genes annotated directly: EXP from SMPDB (19):
DNAJB11, OPRM1, UGT1A1, CYP3A4, CYP2D6, HYOU1, PDIA4, UGT1A8, ERP29, HSPA5, UGT2B4, PDIA2, UGT1A3, UGT2B7, PPIB, HSP90B1, PDIA6, SDF2L1, UGT2B15
